microRNA set: PPP1R8
Species: Homo sapiens
Database: miEAA, NPInter mature

microRNAs (89):
hsa-miR-100-3p hsa-miR-103a-2-5p hsa-miR-107 hsa-miR-1226-3p hsa-miR-1248 hsa-miR-1294 hsa-miR-1301-3p hsa-miR-138-1-3p hsa-miR-138-2-3p hsa-miR-142-3p hsa-miR-150-3p hsa-miR-15b-3p hsa-miR-186-3p hsa-miR-187-3p hsa-miR-190a-5p hsa-miR-190b-5p hsa-miR-1912-3p hsa-miR-192-3p hsa-miR-200b-3p hsa-miR-200c-3p hsa-miR-202-3p hsa-miR-2054 hsa-miR-2116-3p hsa-miR-215-5p hsa-miR-216a-3p
hsa-miR-216b-5p hsa-miR-218-1-3p hsa-miR-22-3p hsa-miR-221-3p hsa-miR-222-3p hsa-miR-223-3p hsa-miR-224-3p hsa-miR-2861 hsa-miR-296-3p hsa-miR-30c-1-3p hsa-miR-30c-2-3p hsa-miR-3127-5p hsa-miR-3142 hsa-miR-3163 hsa-miR-3164 hsa-miR-3173-3p hsa-miR-3188 hsa-miR-3201 hsa-miR-323a-3p hsa-miR-337-3p hsa-miR-33a-3p hsa-miR-34a-3p hsa-miR-369-3p hsa-miR-374b-3p hsa-miR-377-3p
hsa-miR-384 hsa-miR-409-3p hsa-miR-4279 hsa-miR-429 hsa-miR-4299 hsa-miR-4307 hsa-miR-4328 hsa-miR-466 hsa-miR-486-3p hsa-miR-493-3p hsa-miR-505-3p hsa-miR-513c-5p hsa-miR-514b-3p hsa-miR-518c-3p hsa-miR-520d-3p hsa-miR-524-3p hsa-miR-532-3p hsa-miR-544b hsa-miR-548a-5p hsa-miR-548b-3p hsa-miR-548c-3p hsa-miR-548d-3p hsa-miR-548h-5p hsa-miR-548i hsa-miR-548j-5p
hsa-miR-548v hsa-miR-575 hsa-miR-593-3p hsa-miR-629-3p hsa-miR-643 hsa-miR-654-3p hsa-miR-655-3p hsa-miR-661 hsa-miR-675-3p hsa-miR-711 hsa-miR-759 hsa-miR-874-3p hsa-miR-876-3p hsa-miR-942-5p
